Disease: cranial nerve disease
Species: Danio rerio
Database: Alliance of Genome Resources disease annotations
Description: A neuropathy that is located in one of the twelve cranial nerves.
Identifier: DOID:5656
Synonyms: cranial nerve diseases; cranial nerve disorder; cranial nerve disorders; Cranial Neuropathies; Cranial Neuropathy; disorder of cranial nerve
Parent terms: is a neuropathy
Child terms with annotated genes: Vagus nerve disease (2); vestibulocochlear nerve disease (30); ocular motility disease (91); facial nerve disease (38); optic nerve disease (233); glossopharyngeal nerve disease (26); olfactory nerve disease (2); trigeminal nerve disease (6); third cranial nerve disease (1); Cranial Nerve Neoplasms (4)
Further genes annotated only to more specific terms: 372
Evidence codes: IEA electronic annotation

Associated genes (1):
- bmp4 (bone morphogenetic protein 4): marker via orthology, IEA based on Bmp4 (Rno)
